Disease: Pill Rolling Tremor
Species: Homo sapiens
Database: DisGeNET, all sources
UMLS: C0751564
Class: Sign or Symptom

Score 0.3 or more (9):
- ACHE (acetylcholinesterase (Yt blood group))
- ADORA2A (adenosine A2a receptor)
- ADRB2 (adrenoceptor beta 2)
- ATP7A (ATPase copper transporting alpha)
- CHRM4 (cholinergic receptor muscarinic 4)
- CYP2D6 (cytochrome P450 family 2 subfamily D member 6 (gene/pseudogene))
- HTR1A (5-hydroxytryptamine receptor 1A)
- SCN8A (sodium voltage-gated channel alpha subunit 8)
- TRH (thyrotropin releasing hormone)
